Organism: Mus musculus
Source: Gene Ontology annotations
Aspect: biological process
Evidence codes: IEA electronic annotation; ISO sequence orthology; ISS sequence or structural similarity

Genes annotated directly (3):
- Vcp (valosin containing protein): involved in, ISS; IEA; ISO
- Vcpip1 (valosin containing protein (p97)/p47 complex interacting protein 1): involved in, ISS; ISO
- Setd2 (SET domain containing 2): involved in, ISS; IEA; ISO

Further genes annotated to more specific terms (10):
Rnf4 Cdk2 Spi1 Jak2 Cdk9 Prkaca Aurkb Pias4 Sirt6 Vrk1

GO term: regulation of protein localization to chromatin
Any process that modulates the frequency, rate or extent of protein localization to chromatin.
Identifier: GO:1905634
Synonyms: regulation of protein localisation to chromatin
Parent terms: is a regulation of protein localization
Regulates: regulates protein localization to chromatin
Child terms with annotated genes: negative regulation of protein localization to chromatin (10); positive regulation of protein localization to chromatin (3)
